# regulation of platelet aggregation (GO:0090330)

Organism: Homo sapiens
Source: miEAA, GO Annotations indirect mature

microRNAs (114):
hsa-let-7a-5p, hsa-let-7b-5p, hsa-let-7c-5p, hsa-let-7d-5p, hsa-let-7e-5p, hsa-let-7f-5p, hsa-let-7g-5p, hsa-let-7i-5p, hsa-miR-10b-3p, hsa-miR-122-5p, hsa-miR-1268a, hsa-miR-1268b, hsa-miR-1304-3p, hsa-miR-1343-3p, hsa-miR-142-3p, hsa-miR-143-5p, hsa-miR-1468-5p, hsa-miR-150-5p, hsa-miR-17-3p, hsa-miR-187-5p, hsa-miR-193b-3p, hsa-miR-1976, hsa-miR-203a-3p, hsa-miR-205-5p, hsa-miR-214-5p,
hsa-miR-218-5p, hsa-miR-221-3p, hsa-miR-222-3p, hsa-miR-23a-5p, hsa-miR-23b-5p, hsa-miR-24-3p, hsa-miR-3074-5p, hsa-miR-3122, hsa-miR-3135b, hsa-miR-3148, hsa-miR-3182, hsa-miR-3199, hsa-miR-32-3p, hsa-miR-331-3p, hsa-miR-3652, hsa-miR-365a-5p, hsa-miR-365b-5p, hsa-miR-371b-5p, hsa-miR-375-3p, hsa-miR-3913-5p, hsa-miR-4278, hsa-miR-4279, hsa-miR-4284, hsa-miR-4330, hsa-miR-4430,
hsa-miR-4458, hsa-miR-4486, hsa-miR-4500, hsa-miR-4505, hsa-miR-450a-1-3p, hsa-miR-4639-3p, hsa-miR-4643, hsa-miR-466, hsa-miR-4668-5p, hsa-miR-4716-3p, hsa-miR-4722-3p, hsa-miR-4731-3p, hsa-miR-4740-3p, hsa-miR-4766-5p, hsa-miR-4789-3p, hsa-miR-4801, hsa-miR-486-3p, hsa-miR-498-5p, hsa-miR-504-3p, hsa-miR-505-3p, hsa-miR-5190, hsa-miR-5193, hsa-miR-5196-3p, hsa-miR-532-5p, hsa-miR-548c-3p,
hsa-miR-548v, hsa-miR-564, hsa-miR-5693, hsa-miR-5698, hsa-miR-5787, hsa-miR-585-3p, hsa-miR-615-3p, hsa-miR-625-5p, hsa-miR-628-5p, hsa-miR-642a-3p, hsa-miR-642b-3p, hsa-miR-647, hsa-miR-6499-3p, hsa-miR-6513-5p, hsa-miR-6514-3p, hsa-miR-660-3p, hsa-miR-6727-3p, hsa-miR-6732-5p, hsa-miR-6742-3p, hsa-miR-6747-3p, hsa-miR-6778-3p, hsa-miR-6783-3p, hsa-miR-6794-3p, hsa-miR-6794-5p, hsa-miR-6805-5p,
hsa-miR-6811-3p, hsa-miR-6821-5p, hsa-miR-6828-5p, hsa-miR-6842-3p, hsa-miR-6847-3p, hsa-miR-6852-5p, hsa-miR-7152-5p, hsa-miR-7977, hsa-miR-8052, hsa-miR-891a-3p, hsa-miR-92a-3p, hsa-miR-939-3p, hsa-miR-98-5p, hsa-miR-99b-3p
